Organism: Homo sapiens
Source: ChEA3 tissue library, hematopoietic
Content: genes co-expressed with the factor in samples of this tissue

Co-expressed genes (300):
RP11-466G12.2 AC083822.2 UHRF2P1 PFN1P9 CTB-60E11.12 TOMM20P2 ARSLP1 RP11-686D22.6 PTMAP6 THNSL1 RP11-45D17.1 SLX1A CNOT7 TRPA1 APBB1 SLX1B USP32P2 OR9G4 IFITM4P LMTK2 RPS29P22 TRBJ1-3 NLGN3 BP-2171C21.2 ZNF587
RP11-114F3.2 SUCLA2P1 PHAF1 ITK SVIL2P ASNSP3 ANKRD20A18P TSLIG3B SPOP GPD1 HMGN1P26 IGBP1P3 RP11-318G8.2 ARIH2OS YRDC CNIH4 NELL2 NAA25 RP11-131M6.1 ULBP2 STK39 HNRNPA1P14 RP4-654C18.1 RP11-464I4.1 RP11-665E10.1
CHEK2P2 ASNSP1 MR1 PABPC3 RP11-397J20.1 USP34 PDE4DIPP4 AC074367.1 CTD-2033A16.2 PGBD3 AANAT RETREG3 DUTP7 TRAFD1 EPGN DNAI2 ADH6 PRAMEF1 AC005154.8 TRBJ1-5 ZNF148 TRGV2 CRTAM UBXN2B ZBTB37
SNX20 EIF5A2P1 FUBP3 R3HDM1 ADORA2BP1 SUPV3L1 FBXW11P1 PRMT9 VDAC3 MRPL52 DPP8 TARS1 C11orf65 OR51B5 AC108059.2 RP11-729L2.2 ZW10 HIVEP2 NKRF SLFN12L PPP1R2P10 HIGD1AP14 CLTRN TPGS2 TRPS1
RP11-27M5.1 RP11-792A8.1 AC012314.19 PRDM7 ENKD1 TGIF1P1 ZNF891 RP11-93O17.1 SLC9A9 PZP SMG1P4 GPHRB DIS3 AKAP9 SPATA13 HMGN1P18 NFYAP1 USP33 FBXO32 TTC9B TRMT61B SYNRG RP11-147K6.1 GNAZ CGRRF1
NTAN1 DLGAP1 DCUN1D1 PCNX4 USP6NL VPS36 BIN2P1 AMMECR1LP1 MATK CFAP20DC ADM2 RP11-42O15.2 SCFD1 CHKB-CPT1B CABIN1 COA1 REM2 KCTD6 RP11-430C7.2 ANKRD20A9P SDR39U1 RP11-471J7.1 RP11-697N18.3 CREBRF COL4A3
JMJD6 ARAP2 CCL5 GAPDHP19 HMGN1P20 PRKAR2B USP9Y STAU2 GZMK CD3E ANKRD36P1 RP11-353N4.5 FXN CTB-147C22.3 CPAP METTL4 RP4-590F24.1 CDC6 ATP6V1E1 PIK3CB DENND4C INGX CHORDC1 CPTP TCP1P1
CHTF18 NUP98 RP11-405A12.1 RPL38P1 CICP12 AC003045.1 RNF111 GABRA1 PRR27 TBC1D8B NF1P11 RPL7AP25 AC109486.1 ZNF706 OFD1P12Y AC004381.8 ACKR4 LARP1BP1 RP11-428G5.7 FAR2P3 RPL23AP11 MTND3P13 NOL11 AMBRA1 RP4-635E18.9
NCAPG ZNF397 PABPC1P1 THAP12P2 TRIM21 SCAI RP11-33O4.2 SLC44A4 SMC1B PON2 FAM76A RP11-1378G18.1 PRKY CH17-270A2.2 BIN2 SLC5A3 ZNF205 RP11-402J7.2 NFE2L3 EIF4ENIF1 KLC1 PRMT7 ANAPC10 POLR3E TTC38
LRP12 CAPZA2 RPS10P18 OR10AE1P ALG6 TMEM126B GFRAL SPDYA RP11-641C17.1 ANKRD36 TGS1 CSTF2 RP11-599J14.2 TTLL5 RP11-1042B17.1 RP11-488L18.1 RP11-571F15.3 CCDC74BP1 LANCL1 SRGAP2B ARHGAP42P5 MYO16 ADGRD1 WASHC2EP UFC1
RP11-483E23.2 AP000344.4 CTD-2501B8.5 SULT1E1 CATSPERT CD3G TULP1 WARS2 TMEM256P2 INSC P2RX6P RP11-793H13.12 AC026185.1 CCDC14 NPIPB7 CTD-3148I10.9 HNRNPH1 SYNPO TOX VN1R84P KCNG1 PTPRVP NUSAP1 PXN CTD-2311M21.2
ACTN3 SUB1P2 C11orf52 AMHR2 CALML5 MCOLN2 BNIP3P27 RNF115 ARF4P1 FBLN7 ATP1A2 USP40 TPM4P1 AC244489.1 HDHD2 NEK5 RPL10AP1 CTB-50L17.14 MRPL40 CDC7 CTD-2015B23.2 ZNF793 THOC2 IGSF11 SLC25A15

Transcription factor: ZNF449 (zinc finger protein 449)
